ATPase-coupled monoatomic cation transmembrane transporter activity
Escherichia coli K-12, Gene Ontology annotations

Enables the transfer of a solute or solutes from one side of a membrane to the other according to the reaction: ATP + H2O + cation(out) = ADP + phosphate + cation(in).

Identifier: GO:0019829
Synonyms: ATP-dependent cation transmembrane transporter activity; cation-transporting ATPase activity
Parent terms: is a monoatomic cation transmembrane transporter activity; is a active monoatomic ion transmembrane transporter activity; is a ATPase-coupled transmembrane transporter activity
Child terms with annotated genes: P-type cadmium transporter activity (1); P-type potassium transmembrane transporter activity (4); ABC-type ferric iron transporter activity (1); ABC-type nickel transporter activity (2); P-type magnesium transporter activity (1); ABC-type zinc transporter activity (1); P-type zinc transporter activity (1); proton-transporting ATPase activity, rotational mechanism (7)
Aspect: molecular function
Evidence codes: IBA biological aspect of ancestor; IEA electronic annotation

Genes annotated directly (2):
- mgtA (Mg(2(+)) importing P-type ATPase): enables, IBA
- zntA (Zn(2(+))/Cd(2(+))/Pb(2(+)) exporting P-type ATPase): enables, IEA

Further genes annotated to more specific terms (15):
afuC, atpA, atpB, atpD, atpE, atpF, atpG, atpH, kdpA, kdpB, kdpC, kdpF, nikD, nikE, znuC
